# nevoid basal cell carcinoma syndrome 1

Organism: Mus musculus
Source: Alliance of Genome Resources disease annotations
Evidence codes: IEA electronic annotation

A nevoid basal cell carcinoma syndrome that has material basis in heterozygous mutation in the PTCH1 gene on chromosome 9q22.

Associated genes (1):
- Ptch1 (patched 1): implicated via orthology, IEA based on PTCH1 (Hsa)

Identifier: DOID:0070365
Synonyms: basal cell nevus syndrome 1; BCNS1
Parent terms: is a autosomal dominant disease; is a nevoid basal cell carcinoma syndrome
